Organism: Candida tropicalis MYA-3404
Source: Gene Ontology annotations
Aspect: molecular function
Evidence codes: IEA electronic annotation

Genes annotated directly (1):
- CTRG_04098 (mannosylinositol phosphorylceramide synthase regulatory subunit): enables, IEA

GO term: carbohydrate:proton symporter activity
Enables the transfer of a solute or solutes from one side of a membrane to the other according to the reaction: carbohydrate(out) + H+(out) = carbohydrate(in) + H+(in).
Identifier: GO:0005351
Synonyms: proton:sugar symporter activity; sugar:hydrogen symporter activity
Parent terms: is a carbohydrate:monoatomic cation symporter activity; is a solute:proton symporter activity
